# Hirschsprung Disease

Organism: Homo sapiens
Source: Enrichr library GeDiPNet 2023
Set type: genes associated with a disease
Resource: http://gedipnet.bicnirrh.res.in/

Genes (150):
- SEMA3D (semaphorin 3D)
- ARVCF (ARVCF delta catenin family member)
- NRG1 (neuregulin 1)
- UBE2T (ubiquitin conjugating enzyme E2 T)
- LCT-AS1 (LCT antisense RNA 1)
- MITF (melanocyte inducing transcription factor)
- PGAP3 (post-GPI attachment to proteins phospholipase 3)
- NRSN1 (neurensin 1)
- TCF4 (transcription factor 4)
- ABHD1 (abhydrolase domain containing 1)
- PALB2 (partner and localizer of BRCA2)
- ARID1B (AT-rich interaction domain 1B)
- POLR2F (RNA polymerase II, I and III subunit F)
- SLX4 (SLX4 structure-specific endonuclease subunit)
- TMEM231 (transmembrane protein 231)
- XRCC2 (X-ray repair cross complementing 2)
- FANCM (FA complementation group M)
- KITLG (KIT ligand)
- CEP41 (centrosomal protein 41)
- MIR206 (microRNA 206)
- FANCC (FA complementation group C)
- ERCC4 (ERCC excision repair 4, endonuclease catalytic subunit)
- MBTPS2 (membrane bound transcription factor peptidase, site 2)
- MKKS (MKKS centrosomal shuttling protein)
- DSCAM (DS cell adhesion molecule)
- UTP25 (UTP25 small subunit processome component)
- VRK2 (VRK serine/threonine kinase 2)
- NTRK3 (neurotrophic receptor tyrosine kinase 3)
- GAL (galanin and GMAP prepropeptide)
- B3GALT6 (beta-1,3-galactosyltransferase 6)
- NKX2-1 (NK2 homeobox 1)
- NAA10 (N-alpha-acetyltransferase 10, NatA catalytic subunit)
- L1CAM (L1 cell adhesion molecule)
- HYLS1 (HYLS1 centriolar and ciliogenesis associated)
- ZNF423 (zinc finger protein 423)
- CELSR3 (cadherin EGF LAG seven-pass G-type receptor 3)
- DDX59 (DEAD-box helicase 59)
- AFAP1-AS1 (AFAP1 antisense RNA 1)
- TCTN2 (tectonic family member 2)
- TBX1 (T-box transcription factor 1)
- ARL13B (ARF like GTPase 13B)
- NRTN (neurturin)
- KIR3DL1 (killer cell immunoglobulin like receptor, three Ig domains and long cytoplasmic tail 1)
- SALL4 (spalt like transcription factor 4)
- KIR2DS1 (killer cell immunoglobulin like receptor, two Ig domains and short cytoplasmic tail 1)
- ECE1 (endothelin converting enzyme 1)
- SF3B4 (splicing factor 3b subunit 4)
- CSPP1 (centrosome and spindle pole associated protein 1)
- CSGALNACT2 (chondroitin sulfate N-acetylgalactosaminyltransferase 2)
- TMEM67 (transmembrane protein 67)
- MAD2L2 (mitotic arrest deficient 2 like 2)
- FANCF (FA complementation group F)
- RPGRIP1L (RPGRIP1 like)
- ARL3 (ARF like GTPase 3)
- APLF (aprataxin and PNKP like factor)
- FANCE (FA complementation group E)
- SEC24C (SEC24 homolog C, COPII component)
- TCTN1 (tectonic family member 1)
- MKS1 (MKS transition zone complex subunit 1)
- PIGY (phosphatidylinositol glycan anchor biosynthesis class Y)
- FANCL (FA complementation group L)
- SLC6A8 (solute carrier family 6 member 8)
- BDNF (brain derived neurotrophic factor)
- FANCG (FA complementation group G)
- PIGV (phosphatidylinositol glycan anchor biosynthesis class V)
- MYO1H (myosin IH)
- FANCA (FA complementation group A)
- EDN3 (endothelin 3)
- CC2D2A (coiled-coil and C2 domain containing 2A)
- RAD51 (RAD51 recombinase)
- LINC00327 (long independently transcribed non-coding RNA 327)
- SH2B1 (SH2B adaptor protein 1)
- RELN (reelin)
- JMJD1C (jumonji domain containing 1C)
- FZD3 (frizzled class receptor 3)
- DHCR7 (7-dehydrocholesterol reductase)
- RMRP (RNA component of mitochondrial RNA processing endoribonuclease)
- FANCB (FA complementation group B)
- BCOR (BCL6 corepressor)
- MIR128-1 (microRNA 128-1)
- RFWD3 (ring finger and WD repeat domain 3)
- KIAA0586 (KIAA0586)
- EDNRB (endothelin receptor type B)
- CEP120 (centrosomal protein 120)
- PIGW (phosphatidylinositol glycan anchor biosynthesis class W)
- BRCA2 (BRCA2 DNA repair associated)
- ACTG2 (actin gamma 2, smooth muscle)
- PHOX2B (paired like homeobox 2B)
- HIRA (histone cell cycle regulator)
- AHI1 (Abelson helper integration site 1)
- BRCA1 (BRCA1 DNA repair associated)
- SNAI2 (snail family transcriptional repressor 2)
- GAP43 (growth associated protein 43)
- FANCD2 (FA complementation group D2)
- RIMBP2 (RIMS binding protein 2)
- PAX3 (paired box 3)
- BMI1 (BMI1 proto-oncogene, polycomb ring finger)
- CPLANE1 (ciliogenesis and planar polarity effector complex subunit 1)
- KATNIP (katanin interacting protein)
- PIGO (phosphatidylinositol glycan anchor biosynthesis class O)
- KIR2DL1 (killer cell immunoglobulin like receptor, two Ig domains and long cytoplasmic tail 1)
- BRIP1 (BRCA1 interacting DNA helicase 1)
- EXOC6B (exocyst complex component 6B)
- ARMC9 (armadillo repeat containing 9)
- UFD1 (ubiquitin recognition factor in ER associated degradation 1)
- GATA1 (GATA binding protein 1)
- WNT3A (Wnt family member 3A)
- ARX (aristaless related homeobox)
- TMEM237 (transmembrane protein 237)
- ATRX (ATRX chromatin remodeler)
- PGAP2 (post-GPI attachment to proteins 2)
- COMT (catechol-O-methyltransferase)
- CEP290 (centrosomal protein 290)
- SETBP1 (SET binding protein 1)
- GP1BB (glycoprotein Ib platelet subunit beta)
- FOXF1 (forkhead box F1)
- KIT (KIT proto-oncogene, receptor tyrosine kinase)
- GDNF (glial cell derived neurotrophic factor)
- KIR2DS4 (killer cell immunoglobulin like receptor, two Ig domains and short cytoplasmic tail 4 (gene/pseudogene))
- ZEB2 (zinc finger E-box binding homeobox 2)
- TMEM216 (transmembrane protein 216)
- MIR195 (microRNA 195)
- RET (ret proto-oncogene)
- CREBBP (CREB binding lysine acetyltransferase)
- KIFBP (kinesin family binding protein)
- EP300 (EP300 lysine acetyltransferase)
- NPHP1 (nephrocystin 1)
- MIR218-1 (microRNA 218-1)
- PIGN (phosphatidylinositol glycan anchor biosynthesis class N)
- CAVIN2 (caveolae associated protein 2)
- GJB2 (gap junction protein beta 2)
- INPP5E (inositol polyphosphate-5-phosphatase E)
- SEMA3C (semaphorin 3C)
- RREB1 (ras responsive element binding protein 1)
- SOX10 (SRY-box transcription factor 10)
- PIBF1 (progesterone immunomodulatory binding factor 1)
- KRAS (KRas proto-oncogene, GTPase)
- TMEM138 (transmembrane protein 138)
- FANCI (FA complementation group I)
- RASGEF1A (RasGEF domain family member 1A)
- GFRA1 (GDNF family receptor alpha 1)
- RAD51C (RAD51 paralog C)
- ASCL1 (achaete-scute family bHLH transcription factor 1)
- MIR369 (microRNA 369)
- MED12 (mediator complex subunit 12)
- PROKR1 (prokineticin receptor 1)
- GJB6 (gap junction protein beta 6)
- CEP104 (centrosomal protein 104)
- PIGL (phosphatidylinositol glycan anchor biosynthesis class L)
- B9D1 (B9 domain containing 1)
